Myeloid cell, Soft palate
Mus musculus, CellMarker 2.0

Cell Ontology: CL:0000763
Papers: Runx2-Twist1 interaction coordinates cranial neural crest guidance of soft palate myogenesis. eLife 2021 (PMID 33482080)
Tissue: Soft palate
Condition: normal

Marker genes (1):
- Lyz2 (lysozyme 2): experiment (PMID 33482080)
